intracellular potassium ion homeostasis
Macaca mulatta, Gene Ontology annotations

A homeostatic process involved in the maintenance of a steady state level of potassium ions within a cell.

Identifier: GO:0030007
Synonyms: cellular potassium ion homeostasis
Parent terms: is a intracellular monoatomic cation homeostasis; is a potassium ion homeostasis
Aspect: biological process
Evidence codes: IBA biological aspect of ancestor; IEA electronic annotation

Genes annotated directly (4):
- ATP1A1 (ATPase Na+/K+ transporting subunit alpha 1): involved in, IEA; IBA
- ATP1B1 (ATPase Na+/K+ transporting subunit beta 1): involved in, IBA; IEA
- ATP1B2 (ATPase Na+/K+ transporting subunit beta 2): involved in, IBA; IEA
- ATP1B3 (ATPase Na+/K+ transporting subunit beta 3): involved in, IBA; IEA

Genes annotated directly: involved in, IBA (4):
ATP12A ATP1A4 ATP4A ATP4B

Genes annotated directly: involved in, IEA (6):
YWHAE, KCTD7, ATP1A3, KCNJ13, KCNMA1, PRKACA
